# seminal receptacle

Organism: Drosophila melanogaster
Source: FlyBase phenotype annotations (phenotypic class, or the anatomical structure affected)

Coiled epithelial tube connected to the anterior ventral part of the uterus (Heifetz and Rivlin, 2010; McQueen et al., 2022). The tube is approximately 2 millimeters long, with a funnel-shaped entrance, a narrow proximal region and a wide distal region (Heifetz and Rivlin, 2010). The proximal region is lined by an epithelium with dense microvilli covered by a thick extracellular matrix (Heifetz and Rivlin, 2010). The epithelium of the distal region has its microvilli arranged in a highly ordered brush border covered by a thin extracellular matrix (Heifetz and Rivlin, 2010). External to the epithelium is a basal lamina surrounded by a circular muscle layer (Heifetz and Rivlin, 2010). After mating, sperm are stored in this organ and remain active and motile (Heifetz and Rivlin, 2010).

Genes whose perturbation gives this phenotype (1):
- rn (rotund): rn<X49> PMID:28305832; rn<19> PMID:28305832; rn<5> PMID:28305832; 1 more

Identifier: FBbt:00004922
Synonyms: tubular receptacle; ventral receptacle
Parent terms: is a epithelial tube; is a sperm storage organ
